Transcription factor: AL6 (AT2G02470)
Species: Arabidopsis thaliana
Database: AGRIS AtRegNet

Confirmed direct targets, PMID 25533953 (1):
- PHV (Homeobox-leucine zipper family protein / lipid-binding START domain-containing protein)
